# nBAF complex

Organism: Homo sapiens
Source: Gene Ontology annotations
Aspect: cellular component
Evidence codes: IBA biological aspect of ancestor; IEA electronic annotation; ISS sequence or structural similarity; NAS non-traceable author statement

A SWI/SNF-type complex that is found in post-mitotic neurons, and in human contains actin and proteins encoded by the ARID1A/BAF250A or ARID1B/BAF250B, SMARCD1/BAF60A, SMARCD3/BAF60C, SMARCA2/BRM/BAF190B, SMARCA4/BRG1/BAF190A, SMARCB1/BAF47, SMARCC1/BAF155, SMARCE1/BAF57, SMARCC2/BAF170, DPF1/BAF45B, DPF3/BAF45C, ACTL6B/BAF53B genes. The nBAF complex along with CREST plays a role regulating the activity of genes essential for dendrite growth.

Genes annotated directly (15):
- ACTB (actin beta): part of, NAS PMID:17920018
- SMARCC2 (SWI/SNF related BAF chromatin remodeling complex subunit C2): part of, NAS PMID:17920018; ISS; IBA
- DPF1 (double PHD fingers 1): part of, NAS PMID:17920018; ISS; IBA
- ARID1B (AT-rich interaction domain 1B): part of, NAS PMID:17920018; IBA
- DPF3 (double PHD fingers 3): part of, NAS PMID:17920018; ISS; IEA
- SMARCD3 (SWI/SNF related BAF chromatin remodeling complex subunit D3): part of, NAS PMID:17920018; ISS; IEA
- SS18L1 (SS18L1 subunit of BAF chromatin remodeling complex): part of, IEA
- SMARCA4 (SWI/SNF related BAF chromatin remodeling complex subunit ATPase 4): part of, NAS PMID:17920018; ISS; IEA
- ARID1A (AT-rich interaction domain 1A): part of, NAS PMID:17920018; ISS; IBA
- SMARCA2 (SWI/SNF related BAF chromatin remodeling complex subunit ATPase 2): part of, NAS PMID:17920018; ISS
- ACTL6B (actin like 6B): part of, NAS PMID:17920018; ISS; IEA
- SMARCD1 (SWI/SNF related BAF chromatin remodeling complex subunit D1): part of, NAS PMID:17920018; ISS; IEA
- SMARCC1 (SWI/SNF related BAF chromatin remodeling complex subunit C1): part of, NAS PMID:17920018; ISS; IBA; IEA
- SMARCE1 (SWI/SNF related BAF chromatin remodeling complex subunit E1): part of, NAS PMID:17920018; ISS; IEA
- SMARCB1 (SWI/SNF related BAF chromatin remodeling complex subunit B1): part of, NAS PMID:17920018; ISS; IBA; IEA

Identifier: GO:0071565
Parent terms: is a SWI/SNF superfamily-type complex
